Organism: Homo sapiens
Source: Enrichr library Cancer Cell Line Encyclopedia
Set type: genes highly expressed in a cancer cell line relative to other lines
Resource: https://portals.broadinstitute.org/ccle/home

Genes (118):
- ABCG5 (ATP binding cassette subfamily G member 5)
- AMPH (amphiphysin)
- ANKRD54 (ankyrin repeat domain 54)
- ART3 (ADP-ribosyltransferase 3 (inactive))
- ATOX1 (antioxidant 1 copper chaperone)
- B3GAT1 (beta-1,3-glucuronyltransferase 1)
- BCAS3 (BCAS3 microtubule associated cell migration factor)
- BTD (biotinidase)
- C10orf90 (chromosome 10 open reading frame 90)
- CADM4 (cell adhesion molecule 4)
- CAPN3 (calpain 3)
- CDH19 (cadherin 19)
- CECR7 (cat eye syndrome chromosome region, candidate 7)
- CHL1 (cell adhesion molecule L1 like)
- CHL1-AS2 (CHL1 antisense RNA 2)
- CPN1 (carboxypeptidase N subunit 1)
- DAAM2 (dishevelled associated activator of morphogenesis 2)
- DCT (dopachrome tautomerase)
- DNAJA4 (DnaJ heat shock protein family (Hsp40) member A4)
- ENTPD6 (ectonucleoside triphosphate diphosphohydrolase 6)
- EPHA3 (EPH receptor A3)
- EXTL1 (exostosin like glycosyltransferase 1)
- FAM167B (family with sequence similarity 167 member B)
- FANCB (FA complementation group B)
- FMN1 (formin 1)
- GJB1 (gap junction protein beta 1)
- GOLGA7B (golgin A7 family member B)
- GPM6A (glycoprotein M6A)
- GPR143 (G protein-coupled receptor 143)
- GPR3 (G protein-coupled receptor 3)
- H1-9P (H1.9 linker histone, pseudogene)
- HERC2 (HECT and RLD domain containing E3 ubiquitin protein ligase 2)
- HLA-DOA (major histocompatibility complex, class II, DO alpha)
- HLA-DPB1 (major histocompatibility complex, class II, DP beta 1)
- HMG20B (high mobility group 20B)
- HOXD4 (homeobox D4)
- HTR7 (5-hydroxytryptamine receptor 7)
- ICOS (inducible T cell costimulator)
- IL24 (interleukin 24)
- INPP5F (inositol polyphosphate-5-phosphatase F)
- JMJD6 (jumonji domain containing 6, arginine demethylase and lysine hydroxylase)
- KIF17 (kinesin family member 17)
- LINC00326 (long independently transcribed non-coding RNA 326)
- LINC00520 (long independently transcribed non-coding RNA 520)
- LINC00589 (long independently transcribed non-coding RNA 589)
- LINC02915 (long independently transcribed non-coding RNA 2915)
- LOC100127888
- LOC100506190
- LOC100506459
- LOC100507194
- LOC100653010
- LOC152225
- LOC340037
- LOC645591
- LTF (lactotransferrin)
- MAGEC2 (MAGE family member C2)
- MEGF10 (multiple EGF like domains 10)
- MFSD12 (major facilitator superfamily domain containing 12)
- MGC16025
- MIMS1 (mitochondrial inner membrane structural 1)
- MLANA (melan-A)
- MLIP (muscular LMNA interacting protein)
- MMP8 (matrix metallopeptidase 8)
- MRPL58 (mitochondrial ribosomal protein L58)
- MUC7 (mucin 7, secreted)
- MYOZ2 (myozenin 2)
- NFATC2 (nuclear factor of activated T cells 2)
- NGFR (nerve growth factor receptor)
- NPPC (natriuretic peptide C)
- NT5DC3 (5'-nucleotidase domain containing 3)
- OCA2 (OCA2 melanosomal transmembrane protein)
- OLIG2 (oligodendrocyte transcription factor 2)
- PALM2AKAP2 (PALM2 and AKAP2 fusion)
- PAX3 (paired box 3)
- PCBP4 (poly(rC) binding protein 4)
- PEX26 (peroxisomal biogenesis factor 26)
- PLA2G6 (phospholipase A2 group VI)
- PLP1 (proteolipid protein 1)
- PLXNB3 (plexin B3)
- PMEL (premelanosome protein)
- POLR3G (RNA polymerase III subunit G)
- PRR7 (proline rich 7, synaptic)
- RASIP1 (Ras interacting protein 1)
- RHOJ (ras homolog family member J)
- ROPN1 (rhophilin associated tail protein 1)
- ROPN1L (rhophilin associated tail protein 1 like)
- S100A1 (S100 calcium binding protein A1)
- S100B (S100 calcium binding protein B)
- SAAL1 (serum amyloid A like 1)
- SAP25 (Sin3A associated protein 25)
- SAP30BP (SAP30 binding protein)
- SCARA5 (scavenger receptor class A member 5)
- SDC3 (syndecan 3)
- SEC14L2 (SEC14 like lipid binding 2)
- SHC4 (SHC adaptor protein 4)
- SLC16A6 (solute carrier family 16 member 6)
- SLC39A12 (solute carrier family 39 member 12)
- SLC45A2 (solute carrier family 45 member 2)
- SLC67A1-AS (SLC67A1 antisense RNA)
- SNCA (synuclein alpha)
- SOX10 (SRY-box transcription factor 10)
- SPATS1 (spermatogenesis associated serine rich 1)
- SRP68 (signal recognition particle 68)
- ST3GAL4 (ST3 beta-galactoside alpha-2,3-sialyltransferase 4)
- SYN3 (synapsin III)
- TBC1D16 (TBC1 domain family member 16)
- TBX2 (T-box transcription factor 2)
- TRIM51 (tripartite motif-containing 51)
- TRPV2 (transient receptor potential cation channel subfamily V member 2)
- TRUB2 (TruB pseudouridine synthase family member 2)
- TYR (tyrosinase)
- TYRP1 (tyrosinase related protein 1)
- UBR4 (ubiquitin protein ligase E3 component n-recognin 4)
- UCN2 (urocortin 2)
- USP36 (ubiquitin specific peptidase 36)
- XYLB (xylulokinase)
- ZFP57 (ZFP57 zinc finger protein)
- ZNF689 (zinc finger protein 689)

Gene list: MELJUSO SKIN
